Set: 19204204-SupplementaryTable5
Species: Homo sapiens
Database: Harmonizome dataset GeneSigDB Published Gene Signatures
Study: PMID:19204204
Link: http://genesigdb.org/genesigdb/signaturedetail.jsp?signatureId=19204204-SupplementaryTable5
Set type: PubMedID
Association: gene-PubMedID associations by PubMedID of publication reporting gene signature
Measurement: association by data aggregation

Genes (1734):
PIP, ABCC11, LPGAT1, LYN, TOP2B, CDCA8, CENPA, AP3M2, XRN2, PDCD10, BFSP1, SNRPG, APOBEC3B, ILF2, NAT2, OFD1, NUDT5, TLE2, CCDC77, MFGE8, DAP3, EAF2, GALNT10, ACSS1, ELAC1,
AHR, MXI1, DIRC1, ACADVL, SNRPD3, EPN3, KRT8, INSM1, H2AC6, ECSIT, RARA, PSMC5, DYRK4, HNRNPDL, CKMT1A, H2BC17, KRAS, ADH1B, UBE2E3, PCM1, RPS4Y1, STYX, RAD51AP1, ENY2, CCNH,
BRI3BP, RBBP7, SCUBE2, PNLIPRP2, DDB1, ACADM, CXXC5, SP110, MCCC2, CA8, MRPS14, TCF7L1, PRSS16, STARD3NL, BMI1, PSD3, REPIN1, SLC39A6, SERPINH1, CIB2, PLAAT1, REEP6, SLC20A1, CITED2, DHRS7,
CD4, MMP1, MBNL2, MRPL27, GJB1, RBP4, TFF3, CDKN1C, EIF4EBP1, S100A14, GSN, PTPRM, SALL2, CCK, SLC27A2, SOX4, ZEB2, ABCC3, GSTK1, RNF7, TMA7, PRPF18, RFC4, SHROOM3, LIMD2,
FBRS, MAGEA4, CELSR2, AGR3, CTPS1, FGF12, CNOT7, CFB, GINS3, MTFR2, RB1CC1, RAPGEF3, NFKBIZ, CKS2, FANCA, H2BC6, CDK2AP1, TUSC3, TCF12, CNIH4, CYRIB, CNOT2, ENDOD1, ELOVL5, INPP4B,
BTN3A3, BCL2L14, RNF141, GATM, PKIB, CRABP2, DAPP1, SDCCAG8, COL6A3, PIGT, SGCD, CEACAM5, CLU, CNIH1, SLC20A2, RAB14, STX1A, APMAP, CERS2, CDKN1B, SQLE, LZTS1, KRT6B, FECH, PDK4,
AKAP1, RABL6, IGFBP6, KIT, ANG, NINJ1, SMO, ANXA9, ARMC1, MRPL15, CAV2, CRAT, COL9A1, CTSH, CPB1, BSPRY, IDH2, PYGM, RPL10, ZFTRAF1, RAD52, DXO, ENTPD6, TSG101, ANXA1,
TMEM135, SUGT1, LNX1, PLEKHH3, ADRM1, DNMT1, THSD4, POLR2F, UBL5, ATP2C2, ACOT1, EMSY, HM13, PRKACB, CD3D, MSH3, MS4A1, HEATR3, HINT1, CA2, RAB31, WWP2, TMEM268, CMTM6, PYCARD,
AGR2, TOP1MT, ACAA2, PRSS23, ZDHHC14, TMT1A, DNAJC19, MGRN1, TESK2, BAMBI, STC2, DBN1, GSTM1, COMMD5, RAD51, RETREG1, TMEM132A, CTSA, RTN4IP1, EZH2, IL23A, FABP3, SNX7, FCRL5, PIK3R1,
DIP2B, CYP4X1, FMOD, MMP11, PSMB4, TATDN1, DBNDD2, CHAF1B, TMEM101, ITM2A, NRBF2, HOXB2, CYFIP2, H19, PLAC8, SMAD2, ZFP36L2, ZNF217, CNP, TNFRSF17, TRH, NQO1, CSRP1, BCL2, COMMD4,
GPSM2, SMU1, XYLT2, SCML1, SDC2, APOD, TFAP2C, DNAJA4, ASF1A, MSX2, WSB2, NRIP1, JUP, MN1, C8orf44, FBL, SLITRK6, FOXD1, SHC1, QSOX1, ALDH1A2, CLP1, LAX1, PIR, MIB2,
GSTA2, STK38, NARS2, PTTG1, KDELR3, ARNT2, TFCP2L1, KLK5, PPM1H, SLC1A2, CETN3, PNPLA4, CLNS1A, GSTT1, IGFALS, DGAT2, CKMT1B, ARPC5, CCND1, ARHGDIB, SMARCE1, TCEA3, SERPINA3, TMEM25, CP,
LDLRAD4, FBP1, CENPM, ASPHD1, RABEP1, CALU, PEG10, HOXA5, PTPRT, ASPN, FOXP1, CIRBP, VCL, TOMM7, KCTD15, NDC80, GSTA4, DGUOK, RTL6, HSD17B4, GSTM2, MRPL48, MT1X, FN1, HSD17B2,
NDP, SNED1, EPB41, SERPINA5, RPL36AL, HAPSTR1, ARHGAP35, TRAF2, TPD52L1, NDUFB10, ACTR3B, LGALS9, GTPBP3, C8orf33, SH3BGRL, UBE2D3, OGT, DHCR7, DBI, GFUS, MALAT1, ATP2B1, SORBS2, VSX1, ENAH,
SEC61G, IGFBP5, OXCT1, IGF1, TRIM29, F2RL1, KYNU, SCRN1, FZD8, LETMD1, SRP72, INHBA, MTSS1, MYO6, HSPA14, CTTN, TM4SF18, SNX1, KRT23, GRB14, PDIA4, TMEM141, COPS7B, FOXA1, ACTA1,
STAT6, HMGB3, TSPAN13, DST, MAPK3, STMN1, TGFBR2, GDI2, E2F1, CDK2, MAP2K4, GNPNAT1, CTDSPL, CENPN, PLXND1, YIF1A, H2BC13, C3orf52, ALCAM, ISCA2, CXCL1, EFHC1, CHI3L2, NDUFB5, PCDHB2,
PARP9, REG1A, CALB1, POP4, PSMD3, CPAMD8, SMDT1, LONP2, TNFSF4, BACE2, CYB5R1, SEC11C, SLPI, SYNGR1, GOT2, LIPH, OGFRL1, H2BC10, IL13RA1, GCAT, REEP5, LAMP5, C18ORF21, TUBB3, MRPS17,
DVL1, NEK4, TP53INP1, CLDN8, RAB13, MACIR, TDRD7, MRPL14, CRABP1, ASS1, WNT5A, PPHLN1, CAMK2N1, IFI6, QPRT, UGT2B15, UTP20, NPDC1, CITED4, PSMD12, CTAG2, MRPS6, TFF1, COQ2, RTF2,
CELSR1, ACOT4, COX20, LTB, PDXDC1, BMP7, IPPK, VAV1, FAM3C, KCTD1, ZBTB4, IGBP1, NTN4, TSPAN12, H2BC11, EPHX2, IDS, IFI44, CASP7, ECE1, PARP1, PGCKA1, KLHL42, SLC25A16, FAM3A,
SERPINB5, TIMP3, FXYD6, SNRPB2, SYCP2, FANCE, COX5A, LBR, EGLN3, FOLR1, C4A, ZNF706, GAS2L1, MX1, RERG, PRKX, ZNF606, DDX17, CLDN23, PSMB10, TENT4B, DYNLL2, PISD, SORCS1, ALDH1A1,
GTF2H2, AVEN, BRF2, ZNF318, VWF, AHNAK, AGXT, MAOA, BIK, SPDEF, BRCA1, MUC1, FJX1, DLX5, AP4M1, RAD17, SMR3A, MGLL, CYP2A13, RPS29, RGL2, PSPH, KIF13B, CMTM7, RAB34,
AIFM1, RPL26, CRYZ, FAM3B, H2AC15, ITGB1BP1, MAP9, H2BC14, PPOX, CGN, HDC, FGFR4, ATF5, STAT1, ELL2, SPTAN1, STARD7, PAM, TCP1, PRR13, MFAP4, CHGB, VEGFA, NFIX, NME4,
RPS16, TULP3, YBX1, FABP4, MTMR6, SELENOW, ADAM15, LAD1, JPT2, RANBP1, PLCXD1, AKT3, EIF4G1, IGLL1, FBXO25, GLG1, RSU1, GLUD1, BMP4, H1-0, NEK2, CIDEC, GAPDH, PER2, ZNF516,
MIEN1, SPEG, LAMA5, FABP7, CDC123, PVALB, CNN1, KAT6A, TLR7, RAB11FIP4, SLC27A5, MGST2, CBR1, CNKSR3, HMBOX1, ACSL1, PAGR1, TCEAL5, FAAH2, DRC9, ARPC5L, SAE1, GKAP1, ABCF2, AOC3,
H2BC12L, NUDT6, TGFBR3, VAPA, ATXN10, YBX3, KCNS3, FGF13, GARS1, SCRIB, CGA, SLC41A3, ZNF532, COX17, MFAP2, FAM110A, ATAD2, MSH2, MAF, CLIP4, ANXA7, C14orf132, EFNB2, RIT1, PLSCR1,
GSC, LRIG1, DPYSL2, SELENBP1, CIT, LTF, IL17B, MYBL1, H2AZ1, ID4, CCDC43, APPL2, CENPS, CCL24, CBR4, RARRES1, ATP6V0B, TSPAN7, SPART, PRPSAP1, KRT7, NFIA, ELAPOR1, WASHC5, ATAD5,
MTMR2, ALG5, BCL11A, PCNA, PERP, RAP1GAP, SIAH2, MAOB, ETFA, P2RY10, SOBP, ACTC1, FGG, AGO4, SLC11A2, NDUFB2, LAPTM4B, CLGN, INHBB, PBX1, GABRP, PRLR, IMPA2, DACH1, C1orf198,
SIGLEC12, STX7, WDR26, PEX1, ZNHIT3, NARF, LARP6, UBN1, LBP, RBBP8, MGST1, DOK4, TLE3, ANK3, UCHL1, ARSA, SLC49A3, AFF3, EPYC, EMC8, PUM3, MORC2, RNF135, PLAT, BUB3,
ACAD11, TRPV6, GSTM4, LAMB3, PTPRN2, SOD2, ADAM33, LGR6, PRAME, BEX2, CORO6, NDRG2, WDR59, PTGER3, NPY, RAB11FIP5, CDH1, VCX, LMO7, MAGI3, KPNA1, ZFHX4, SEM1, CALCOCO2, ESR1,
MRPL34, PADI2, ZSCAN18, ANXA3, SCNN1A, RESF1, CDC20, ARFRP1, ATP6V1G1, FCGBP, EN1, CMSS1, PIM2, EDNRB, CPEB4, ADGRB2, TYW2, ENC1, FOXC1, KRT5, GNS, WFDC2, GALE, ACTB, TRAPPC4,
NPEPPS, ECHDC2, TMPRSS5, CRIP1, FAM241A, PCDHA6, PIP5K1A, TMC6, PTN, SCCPDH, KDELR2, TRIM17, ESF1, HEBP1, ALG8, CLIC6, SCD, PRSS33, HACL1, MAST4, SYTL2, TMEM45B, ATOX1, CDO1, GAD1,
PXDNL, LPL, C3orf18, MYBL2, FAM120A, MESP1, IL6ST, AGO2, GPRC5C, HDAC2, PDHA1, SNRPN, MARCO, SLC5A6, PDCD5, ATP5MC1, MCM2, HOXD3, KRT18P17, RAD54L, HSF2, SPMIP5, LFNG, AP2S1, AURKA,
XBP1, CREB3L4, DQX1, POSTN, UGT2B7, CCDC88B, BSDC1, MEOX1, ANKRD50, BUD13, PSMA7, NLRP2, AGL, NAIP, SEMA3B, PAQR4, RHBDL2, UBE2T, FHOD1, ZNF236, STX5, FYCO1, AMPD2, MAD2L1, ATP7B,
PLK2, FASN, GATA3, CA12, BUB1, GLCCI1, H3-7, MAPT, DAZAP2, JADE2, PITPNA, IFIT5, FZD9, PITPNC1, TNC, TANC2, TM4SF1, SLC7A6OS, CST6, KIF23, LRBA, CHURC1, THRB, CD38, MRPS25,
ISG15, ANP32E, CENPF, STEAP2, SLC16A6, IRX4, TXN, NUDT15, SUMF1, GSK3B, CTNNAL1, F2R, HPN, PLXNB1, TMSB10, ZNF649, RRM2, DCUN1D5, NSD3, TCF3, CSTB, PLCB1, ZNF24, TGFB2, LEPROTL1,
DLK1, PIK3R3, KLK10, KRT15, STC1, SMOC2, CDCA7, CALML5, LMAN2L, INTS4, CDT1, MID1, COXFA4L3, PSMB1, CSE1L, FAM222B, CENPE, SNPH, APH1B, FHL1, SVEP1, AKR1A1, CANX, TFAP2B, IRS1,
GGA1, DGKI, MREG, TTYH1, LCE1C, BECN1, AK5, TNFRSF21, CYB561, ZHX1, RPL36, HTATIP2, CD79A, PLPP3, PHYH, IFIT1, CSRP2, OSTF1, MRPS18B, CUL1, ZNF688, TRIM24, FTO, FLOT2, PRKCI,
ICMT, TTLL4, NEBL, KPNA6, COX6C, MRPL9, CD58, MED10, ACOX2, MUC20, FADS2, TRMT1, KRT6A, RGS10, DNMT3L, SGCE, OMD, SCIN, KRT18, PLEK2, TARS1, RAB4B, GABRE, MELK, MINDY1,
LSM1, TOM1L1, SEMA3C, COX6A1, POLB, CTSS, ADGRG1, SSR4, TRIM2, CLTC, BRI3, PDGFRA, PPP1R3C, CACYBP, FAM117A, RPL19, WIPF2, PDSS1, CMAS, RPS23, ANAPC11, LGALS2, EIF4G3, KIF24, MKI67,
KIF2C, DEGS1, ZCRB1, NANS, COL4A5, BRME1, SLFN5, C4B, PPP2R2D, GSTM3, PROSER1, B4GALT1, CA11, DCPS, NOP53, PTEN, NUDCD1, RPL15, POLR2H, TASOR2, VAMP8, MYCL, NME1, MNAT1, MBOAT2,
NFIB, FUCA1, KLK8, SDHA, VGLL1, WASF3, ZNF462, FBXL20, DHRS7B, PON3, RBM38, CCDC91, LRRC17, ACOT7, SLC1A1, STK24, RACGAP1, PLAAT4, HSF1, COASY, DNPH1, TYMS, GYG1, RBX1, IQCN,
FDXR, EXT2, NDUFB1, ACAT1, DEF6, PPP2CB, TMEM186, NDUFA7, RAB9A, PURB, MAP1B, NFE2L3, COL9A3, DUSP6, GPX4, SQOR, BIVM, BIRC2, TBL1XR1, CDC6, SERINC1, MAPK8IP2, FAH, ETFB, FAM111A,
SLC39A4, ELF3, WDR6, CHI3L1, IFITM1, CKLF, FOXA3, PRDX1, MAGEA3, MRFAP1, FMO5, ATP6V0A4, ARMCX2, GALNT3, POP7, METRN, PNKD, MAN2C1, AQP7, PBK, ADPRHL1, ENPP5, PDK3, DUSP14, CFLAR,
FEM1B, MRPL58, PPP2R5A, ADGRL2, NUMA1, MACROH2A1, CALCA, TRPS1, SERP1, NUF2, MLLT11, SINHCAF, RNF43, CALM1, BTG2, ZNF639, LY6D, CDKN2A, PFDN2, OSBPL3, PYCR1, EPOR, AQP3, AMFR, LYPLA1,
ST3GAL4, CD59, TRAPPC2, LCORL, FLNB, IFT88, FXYD3, NT5DC2, PHB2, ACO2, RRM1, FZD7, CX3CL1, TLR5, GALNT7, FLT1, SPINT2, SLC13A3, SAR1A, TM9SF2, EBNA1BP2, MFAP3L, LAMA3, UCHL3, ENOX1,
ACBD4, LIFR, CDC42EP4, RLN2, MTCH1, CEP68, MRAS, APBB2, ZNF133, MTA1, KL, TAP1, THYN1, UNG, CAND2, HOXA7, GART, GLDC, CBLN4, NRAS, TMEM65, GPR160, NRG1, NAT1, PDXK,
CARTPT, CTSV, PREP, PEBP1, VDAC2, RRAGA, RPL27A, GSTP1, DNALI1, ASH2L, KLK7, FAM216A, CCL18, ZFX, TAGLN2, SLC18B1, ALDH3A2, GUSB, ATOSA, CYC1, BLVRA, GPX3, TYW1, KRT13, ATP6V1B2,
FOSB, DSG2, ACTL8, BTG3, ZNF614, TSHZ2, FGFR1, TTK, TMEM139, COL17A1, HSPB8, AS3MT, YPEL3, JPT1, PARD6A, CHST2, CCNB1, CASP3, ECHDC3, SMIM19, MRPS31, CPSF3, RBM8A, C11ORF48, ADRA2C,
CPEB3, STAT4, EGFR, CCNB2, COLEC12, CALML4, FBLN2, CCDC73, GNAS, NEK6, DNAJC12, ITPRID2, FZD10, NEURL1, TBPL1, BEST4, CNTNAP1, SLC4A3, RAB6A, PTPRK, DSC2, GNB4, COL11A2, SLC44A2, PPARG,
JAKMIP1, NDE1, PTPN4, PTMS, CLDN4, MB, PCDHB16, PAPSS2, PLPP5, FBXO17, NHERF1, PTK6, MLF1, HEXIM1, RALGPS2, MAEL, NDUFB6, CPA3, CMC2, ZNF432, CYBRD1, ASPM, ANKRD27, NPNT, AMZ2,
CD36, GRB7, TP53BP2, TMEM126A, SLC3A2, PTRH2, YBX2, RPL11, FAXDC2, PRC1, TIMELESS, BAG1, AR, RIDA, NTF3, MYO10, BAHCC1, MRPS21, PRNP, KCNK1, CHMP2B, OLFM1, HOXC10, PSMC6, PPIF,
ADRA2A, PPP1R15A, MAGEA12, TXNIP, PPP1R16A, ABCD3, CRYAB, ZNFX1, H2BC5, UBE2C, UCN, RAB11FIP1, ERLIN2, BOC, KCNN4, RRAGD, ATP8A1, TFRC, BZW1, MST1, TFPI2, PPFIA1, PIEZO1, GPD1, GAMT,
CAPN6, ASAH1, SMCHD1, KCTD3, STX3, RAB2A, RPL23A, NMI, H2BC21, CAPN13, ODF2, EXOSC9, MKNK2, RDX, TIMM9, PEMT, BEX3, ANKRD22, FADD, EMG1, RELB, RABGAP1L, CNOT10, ZDHHC5, CBR3,
CDH3, PLOD2, LXN, ENKD1, ABLIM1, C19orf53, ANLN, ROPN1, MMP14, HOXC13, EFNA4, DUSP23, ARL2BP, BCL2A1, GPT, SRI, OCIAD2, AQP1, MSMB, JCHAIN, ASB9, HCFC1R1, MLPH, C8orf34, MMP7,
PCDHB11, TCEAL1, ADIRF, CHKA, ADAM9, PXMP2, TBCA, MRPL45, DCPH1, PPFIBP2, EFS, AKR7A2, ITGA7, PPP6C, ZBED3, RAB30, PTHLH, PPIL1, STT3A, SLC12A9, ACADSB, PDE4B, FA2H, ZNF783, TRAM1,
TMEM131L, DUSP4, PTPRF, ZDHHC13, MYC, MND1, PEA15, POLR3E, RALGPS1, QDPR, ARF1, TRAF4, GTF2IP1, MTA3, GTF3A, CARD14, S100A8, AKR7A3, HOXC9, PCSK1, CCNE1, S100A9, FZD1, AGT, LRP8,
FIRRM, LIMA1, RCC1, RIC8A, ITGB4, GALNT2, IGFBP2, TSPO, BCAM, CLN5, HEATR6, MTHFD1, TTYH3, SOX9, TNS1, F11R, RAB35, COL11A1, BCAS1, GRIA1, DIO1, SLC25A4, USP32, IMP3, NELL2,
TBX1, ORMDL3, ACSS2, GALNT14, CGNL1, MYH9, H1-2, WNT3, TPM1, NAPRT, DTL, CXXC4, NUCB2, GPX7, SMIM14, BIRC5, CXCL9, JMJD4, THAP12, CASP1, CEP350, GDAP2, CBS, KATNA1, AFDN,
FGFR2, TWF1, OS9, COMMD10, SLC25A29, MRTFB, MGAT4B, RACK1, LAPTM5, ECHDC1, HSPBP1, KIN, CEBPG, SLC19A2, PSMA3, CYB5A, SMPD3, OSR2, S100A16, BMERB1, HOXB5, MYDGF, DPT, MMP15, ELL3,
NXPE3, ITGA2, MAL2, TOB1, KCNC2, FAAH, H2AZ2, KLK6, PGM1, ATP5IF1, ZNF165, CDV3, GFRA1, CHCHD5, TCEAL4, STARD3, ABAT, WNT6, CDK7, KRT8P12, SPAG5, TSC22D1, RSF1, AKR1C2, CEP55,
NPAS2, SLC24A3, HAGH, UNC13D, TENT5C, ACTG2, MRPL43, RGS5, MYO5C, ARPC1B, CES2, ADGRA3, YWHAZ, SNF8, MPHOSPH6, GPATCH1, ST6GALNAC2, GSE1, GABARAPL2, TBX3, MAGED2, TBC1D14, ATP6V1B1, NIPSNAP3A, TMEM14A,
SFRP1, SPTSSA, STOM, VAV3, GRIA2, CDCA5, TOP2A, TARBP1, ZNF552, C11orf24, RAB39B, DDHD2, GPI, ZFYVE21, SAT1, DSP, IFI27, FUBP1, RAB27A, CTBP2, PRSS12, TMEM121, VPS37B, CSK, MTARC1,
VWA1, B3GNT5, S100A1, SPACA9, NREP, TNNI2, RAB3A, SRPK1, PRKAB2, KRT14, UBE2Z, CNTNAP2, CTSK, TP53, HPS3, PNMA3, VEGFD, CLDN7, CHODL, PFDN5, INAVA, SPG7, CDK6, ARL6IP1, OPLAH,
CDKN3, TK1, SLC7A6, CCL14, FKBP11, COX7A2, SHC2, KLF4, KRT37, CALHM6, HBG1, SLC40A1, BAG4, GBA1, KREMEN2, P2RY2, DNAJC1, SYT17, THAP11, FZD6, EEF1A2, HOXB7, TIPIN, ADAMDEC1, MUM1,
SKIC8, IQCE, TSPAN9, AK3, SLC6A4, CNN3, CAP2, NDUFC2, TCF7L2, PDCD1, RAB3IP, CHRDL2, CAPN12, PLOD1, RPA3, GGH, ZNF7, RFC3, CYP2A7, MYO18A, KRT19, RPL29, PRDX4, H2BC3, F9,
ADSL, ISG20, ATP5PO, DMD, CD68, WWP1, E2F5, SCPEP1, HMGCS2, TAF1B, CRYBG1, POMC, AK2, BST2, NEDD4L, CDC42BPA, BTF3, FBXO16, NPY1R, RIBC2, MDM2, MCM3, S100P, SAR1B, EXO1,
DNAJC15, DIDO1, PGR, HSPA2, SENP3, CAPN3, TTC12, RANBP6, COX14, CENPU, H3-3B, ING2, KRT17, GPT2, SIT1, CACNA1G, SLC9A7, TUT4, DBF4, SDC1, GTPBP4, SREBF1, PAXIP1, LRRFIP1, H2AC8,
EIF4A3, PTS, MAN2B1, PTK7, S100A11, TPD52, CTNNA1, TCN1, TSPAN31, NIBAN1, BEX1, CTNND2, LDHB, REPS2, EFTUD2, MUC15, SNRPD1, TTLL12, PNPLA3, COPA, S100A10, SLC16A2, MORC4, TCAP, SUV39H2,
GULP1, ATP6AP1, HOXB6, PHGDH, CLDN3, CYB5D2, SMAD4, FAM107B, RIGI, XPO4, MAFG, ITM2C, IGF2, ERBB2, MRPS15, IFRD1, PTPN7, PDCD4, MYB, BTN2A2, IRF4, CDKN2D, IQGAP2, LIG3, HIPK2,
AREG, PFKFB3, CHCHD2, NAV2, EPAS1, PBX3, CAV1, HK1, OCLN
